Organism: Rattus norvegicus
Source: Gene Ontology annotations
Aspect: biological process
Further genes annotated only to more specific terms: 3447
Evidence codes: IBA biological aspect of ancestor; IDA direct assay; IEA electronic annotation; IEP expression pattern; IMP mutant phenotype; ISO sequence orthology; ISS sequence or structural similarity; NAS non-traceable author statement; TAS traceable author statement

Genes annotated directly (39):
- Acvr1c (activin A receptor type 1C): involved in, IDA PMID:11084022; ISO
- Ago2 (argonaute RISC catalytic component 2): involved in, NAS PMID:10512872
- Apaf1 (apoptotic peptidase activating factor 1): involved in, IEP PMID:15504912
- Axl (Axl receptor tyrosine kinase): involved in, IMP PMID:20479336
- Btc (betacellulin): involved in, TAS PMID:14988244
- Cand1 (cullin-associated and neddylation-dissociated 1): involved in, ISS; IEA; ISO
- Cav3 (caveolin 3): involved in, IEP PMID:16135403; IBA
- Creb1 (cAMP responsive element binding protein 1): involved in, IMP PMID:31678682
- Dlk1 (delta like non-canonical Notch ligand 1): involved in, IDA PMID:9645708
- Dmbt1 (deleted in malignant brain tumors 1): involved in, IEP PMID:12368192; IEA
- Dmd (dystrophin): involved in, IEP PMID:22008482
- Dspp (dentin sialophosphoprotein): involved in, IEP PMID:15308669
- Dusp6 (dual specificity phosphatase 6): involved in, IEP PMID:8631996
- Etv6 (ETS variant transcription factor 6): acts upstream of or within, ISO | involved in, IBA; IEA
- F11r (F11 receptor): involved in, IEP PMID:18506084; IEA
- Fgf10 (fibroblast growth factor 10): involved in, IEP PMID:12565793
- Frk (fyn-related Src family tyrosine kinase): involved in, IEP PMID:8760296; IBA
- Hhex (hematopoietically expressed homeobox): involved in, IDA PMID:10085234; IBA
- Hnf4a (hepatocyte nuclear factor 4, alpha): involved in, IMP PMID:16563856; IBA
- Jag2 (jagged canonical Notch ligand 2): involved in, NAS PMID:11700865; ISO
- Mef2c (myocyte enhancer factor 2C): involved in, IBA; IEA
- Nanog (Nanog homeobox): acts upstream of or within, ISO | involved in, IBA; ISO
- Numb (NUMB, endocytic adaptor protein): involved in, NAS PMID:12500307
- Pdx1 (pancreatic and duodenal homeobox 1): acts upstream of or within, ISO | involved in, IMP PMID:11309388
- Pmp22 (peripheral myelin protein 22): involved in, IDA PMID:11456309
- Ptk2b (protein tyrosine kinase 2 beta): involved in, IEP PMID:10964954
- Ptma (prothymosin alpha): involved in, TAS PMID:15452976
- Ptpn6 (protein tyrosine phosphatase, non-receptor type 6): involved in, ISS; IBA; ISO
- Ros1 (ROS proto-oncogene 1 , receptor tyrosine kinase): involved in, ISS; ISO
- Rpl4 (ribosomal protein L4): involved in, IEP PMID:10964612
- Slc9a1 (solute carrier family 9 member A1): involved in, IEP PMID:16495213
- Smad5 (SMAD family member 5): involved in, IBA; IEA; ISO
- Sohlh1 (spermatogenesis and oogenesis specific basic helix-loop-helix 1): acts upstream of or within, ISO | involved in, IEA; ISO
- Sohlh2 (spermatogenesis and oogenesis specific basic helix-loop-helix 2): involved in, IBA; ISO
- Spp1 (secreted phosphoprotein 1): involved in, IEP PMID:16618210
- Ugcg (UDP-glucose ceramide glucosyltransferase): involved in, ISS; IEA; ISO
- Wnt11 (Wnt family member 11): involved in, IEP PMID:16909041
- Wnt5a (Wnt family member 5A): involved in, IEP PMID:16780995
- Zfp37 (zinc finger protein 37): involved in, IEP PMID:9772206; IEA

Genes annotated directly: acts upstream of or within, ISO (78):
Ascl2, Pou5f1, Otx2, Braf, Ppard, Rhoa, Bhlha15, Klf4, Twist1, Igsf3, Kctd11, Bmpr1b, Fgfr3, Ror2, Tfap2c, Alkbh1, Vax1, Wnt4, Sh2b3, Gcm2, Kdm1a, Ascl1, Dhcr7, Fgf20, C15h14orf93,
Rxfp1, Arnt, Eomes, Rorc, Gna13, Tp63, Tbx18, Zic5, Stx2, Atraid, Lhx1, Dlx1, Grb2, Cd2ap, Cox6b2, Nr5a1, Ext2, Jak2, Ptf1a, Smarcb1, Pax8, Mitf, Hand1, Twsg1, Foxn4,
Arpp21, Raf1, Rps7, Gna12, Ctnnb1, Onecut1, Epas1, Sox15, Atoh1, Pax6, Jhy, Tff1, Ildr2, Hsd17b7, Tmtc3, Zic2, Ihh, Ccn2, Hes6, Nr0b1, Lhx3, Hif1a, Fancb, Tsg101, Bmp6,
Adamdec1, Gli2, Dlx2

Genes annotated directly: acts upstream of or within, ISO | involved in, IBA (9):
- Nkx6-2 (NK6 homeobox 2)
- Nkx2-6 (NK2 homeobox 6)
- Chrdl2 (chordin-like 2)
- Nkx2-5 (NK2 homeobox 5)
- Nkx2-2 (NK2 homeobox 2)
- Bmpr1a (bone morphogenetic protein receptor type 1A)
- Cdx2 (caudal type homeo box 2)
- Nkx6-1 (NK6 homeobox 1)
- Ggnbp2 (gametogenetin binding protein 2)

Genes annotated directly: involved in, IEA (49):
- Adgrb3 (adhesion G protein-coupled receptor B3)
- Afdn (afadin, adherens junction formation factor)
- Cchcr1 (coiled-coil alpha-helical rod protein 1)
- Cd63 (Cd63 molecule)
- Cd9 (CD9 molecule)
- Cdhr2 (cadherin-related family member 2)
- Col6a1 (collagen type VI alpha 1 chain)
- Cul3 (cullin 3)
- Dchs2 (dachsous cadherin-related 2)
- Dlg5 (discs large MAGUK scaffold protein 5)
- Dll4 (delta like canonical Notch ligand 4)
- Gata3 (GATA binding protein 3)
- Hemgn (hemogen)
- Hopx (HOP homeobox)
- Hspg2 (heparan sulfate proteoglycan 2)
- Id1 (inhibitor of DNA binding 1)
- Id2 (inhibitor of DNA binding 2)
- Id3 (inhibitor of DNA binding 3)
- Id4 (inhibitor of DNA binding 4)
- Ifrd1 (interferon-related developmental regulator 1)
- Il31ra (interleukin 31 receptor A)
- Il6 (interleukin 6)
- Insm2 (INSM transcriptional repressor 2)
- Itga3 (integrin subunit alpha 3)
- Itga8 (integrin subunit alpha 8)
- Itgb8 (integrin subunit beta 8)
- Jam2 (junctional adhesion molecule 2)
- Jam3 (junctional adhesion molecule 3)
- Lamb3 (laminin subunit beta 3)
- Lef1 (lymphoid enhancer binding factor 1)
- Lif (LIF, interleukin 6 family cytokine)
- Notch2 (notch receptor 2)
- Notch3 (notch receptor 3)
- Notch4 (notch receptor 4)
- Otud5 (OTU deubiquitinase 5)
- Ppdpf
- Ptk2 (protein tyrosine kinase 2)
- Racgap1 (Rac GTPase-activating protein 1)
- Sema3c (semaphorin 3C)
- Sema4g (semaphorin 4G)
- Sox8 (SRY-box transcription factor 8)
- Tcf7 (transcription factor 7)
- Tcf7l1 (transcription factor 7 like 1)
- Tcf7l2 (transcription factor 7 like 2)
- Tdrd5 (tudor domain containing 5)
- Tie1 (tyrosine kinase with immunoglobulin-like and EGF-like domains 1)
- Wnt7a (Wnt family member 7A)
- Wnt7b (Wnt family member 7B)
- Zfpm1 (zinc finger protein, multitype 1)

Genes annotated directly: involved in, IBA (122):
Sry3, Fstl3, Ppara, Foxb2, Vdr, Ddx3x, Ptk6, Smad3, Spic, Rbl1, Foxd2, Nodal, Etv3l, Nkx1-1, Fgr, Src, Smad2, Nr2c1, Nr1i2, Nr1i3, Rxra, Smad6, Yes1, Fstl5, Fli1,
Nr2f1, Blk, Dlx6, Cav1, Fstl1, Cav2, Elf4, Nr1d1, Sox7, Foxa2, Smad4, Srms, Obox2, Elk1, Rxrb, Elk3, Foxc2, Nkx6-3, Nhsl2, Etv2, Foxq1, Nr1h5, Etv3, Fev, Rxrg,
Mef2a, Thra, Bsx, Elf3, Sry2, Nkx2-1, LOC134484451, Acvr1, Elf1, Nkx2-8, Etv5, Ventx, Eya2, Gsk3b, Fyn, Nr1h2, Nrg1, Jak3, Rarg, Foxa1, Pparg, Nr2c2, Spink5, Mef2b, Ehf,
Eya1, Spib, Acvrl1, Gsk3a, Zfpm2, Erfl, Foxi2, Foxi3, Mxra8, Rbl2, Nr1d2, Ets1, Nr2f6, Rb1, Nkx2-4, Dlx5, Smad7, Fst, Cdx4, Foxe3, Ilk, Obox2l2, Nr1h4, Nhsl3, Nr1h3,
Foxa3, Rarb, Rara, Smad1, Nkx2-3, Sry4, Ddx4, Hck, Ets2, Dlx4, Chrdl1, Ddx3, Spdef, Smad9, Mef2d, Nr2f2, Thrb, Foxd3, Spi1, Ddx3y, Foxi1, Tgfb1

Genes annotated directly: involved in, ISO (12):
Bmp8a, Osr1, Eid1, Srrm4, Bmpr2, Oxct2a, Uhrf2, Acer1, Ddx41, Osr2, Myh9, Scx

Genes annotated directly: involved in, IEA; ISO (4):
- Pou2f3 (POU class 2 homeobox 3)
- Smurf1 (SMAD specific E3 ubiquitin protein ligase 1)
- Stat3 (signal transducer and activator of transcription 3)
- Strap (serine/threonine kinase receptor associated protein)

Genes annotated directly: acts upstream of or within, ISO | involved in, IEA (5):
- Gata2 (GATA binding protein 2)
- Insm1 (INSM transcriptional repressor 1)
- Notch1 (notch receptor 1)
- Sox9 (SRY-box transcription factor 9)
- Sox10 (SRY-box transcription factor 10)

GO term: cell differentiation
The cellular developmental process in which a relatively unspecialized cell, e.g. embryonic or regenerative cell, acquires specialized structural and/or functional features that characterize a specific cell. Differentiation includes the processes involved in commitment of a cell to a specific fate and its subsequent development to the mature state.
Identifier: GO:0030154
Parent terms: is a cellular developmental process
Child terms with annotated genes: vasculogenesis (86); osteoblast differentiation (125); inner cell mass cell differentiation (10); trophectodermal cell differentiation (24); chondrocyte differentiation (89); hematopoietic progenitor cell differentiation (135); leukocyte differentiation (479); oocyte differentiation (59); glial cell differentiation (260); ectodermal cell differentiation (8); neuroblast differentiation (5); cell differentiation in spinal cord (67); cell differentiation in hindbrain (34); hypothalamus cell differentiation (14); neurogenesis (1595); myeloid cell differentiation (344); neuron differentiation (1275); epithelial cell differentiation (678); Leydig cell differentiation (20); cardiocyte differentiation (164); skeletal muscle cell differentiation (66); endodermal cell differentiation (42); tendon cell differentiation (4); myofibroblast differentiation (6); muscle cell differentiation (346); cell fate commitment (266); fat cell differentiation (153); myoblast differentiation (52); mesodermal cell differentiation (26); cell development (2640); spermatid differentiation (310); mesenchymal cell differentiation (161); stem cell differentiation (186); pigment cell differentiation (32); notochord cell differentiation (1); somatotropin secreting cell differentiation (4); corticotropin hormone secreting cell differentiation (3); transdifferentiation (13); lung cell differentiation (32); chondroblast differentiation (6); cell differentiation involved in salivary gland development (5); cell differentiation involved in embryonic placenta development (31); chorionic trophoblast cell differentiation (7); cell differentiation involved in kidney development (46); renal filtration cell differentiation (22); G1 to G0 transition involved in cell differentiation (5); foam cell differentiation (7); pericyte cell differentiation (11)
